Organism: Mus musculus
Source: miEAA, miRBase Seed family mature

microRNAs (1):
- mmu-miR-223-3p

microRNA set: GUCAGUU
